JHUEM2 ENDOMETRIUM TenPx28
Homo sapiens, Enrichr library CCLE Proteomics 2020

Set type: proteins with high abundance in a cell line or tissue by mass spectrometry
Resource: https://portals.broadinstitute.org/ccle

Genes (647):
IPO9, RBPMS2, SEPTIN4, ATP9A, KIAA1958, GBP3, RNF135, GBP1, SSX2IP, PPP4R3B, ZNF217, HPD, KLHL25, PALM3, PRKAR2B, CUL3, FAM89A, SAT2, DHX57, ZKSCAN2, CCDC82, H1-3, NDRG4, AASS, RNF166,
RBCK1, ARID5B, DFFB, CRABP1, AMFR, PHAF1, AMDHD2, ATIC, PLCZ1, AXIN1, ALMS1, CBARP, TOPAZ1, FHL3, BBC3, RIC1, TNPO2, MAP4K3, PALM, TRO, MRTFB, PLEKHG2, VANGL2, ASXL1, SELENON,
EDARADD, PPP3CB, GTPBP1, ARL4C, SEPTIN11, CLEC16A, IRAK3, ZBED1, CTTNBP2NL, BRD1, RAB4A, ANKRD39, TCEAL8, CDR2, IVNS1ABP, SVEP1, TRAF7, CALD1, PRKRA, LSM14B, DLGAP1, BBS4, CHN1, MYCN, FANCF,
MOB1B, GPX7, LRRC45, KIAA0232, ZNF367, ACVR1, MAP4K2, ARMCX5, FAM168A, MAML2, SAPCD2, MTMR4, SRSF12, SERPINH1, ZNG1B, ZNF618, CCDC14, RYR1, RSU1, GGACT, SMAD5, VNN1, FCGR2B, CUBN, PDLIM4,
STBD1, LRP4, CEBPE, CBS, NDE1, MALT1, DBP, ASPHD2, HOMER1, ID1, LNPEP, DESI2, RBMS3, TGS1, SHF, C19orf12, ITGAV, STK38L, KIF5A, SH3PXD2B, MASTL, NPRL3, YTHDF2, USP27X, KIF5C,
PCDHB11, PIK3C2A, SUPT7L, UST, TRIM2, MIPOL1, CPAP, ROGDI, H3C15, PALD1, TSEN34, HOXC10, DUSP9, NIF3L1, CD4, DLGAP4, NAB2, AK1, TNIP3, OTUD7B, CRABP2, RAB11FIP2, RNF141, PHYHD1, SCARB2,
CDH19, HSF2, BCL7C, PAQR7, PAIP2, PACC1, CUEDC2, HEXIM1, NME4, ZBED4, KISS1, ZNF423, ARHGEF11, LEMD3, WRAP73, ABI2, SLC39A6, TDRD1, MGRN1, YWHAE, COL4A5, LZTS2, DGKH, ZNF639, TRMT61B,
SIN3B, DCHS1, CCDC186, RNF43, CRK, SCARF2, TCF7L2, PLAA, TTL, TTC8, NKD1, MEGF6, YY1AP1, DHX8, GUK1, SETMAR, CYTL1, YWHAQ, CACNB3, CYB5R2, ATXN3, HMG20B, IL17RA, LAMB1, KLC1,
MAML1, ZNRF1, NUDT4, ZNF747, GCSAML, KIAA1217, AKIRIN2, DUSP6, BTAF1, CDK16, IAH1, ADH5, DLX6, BAP1, PLIN2, PSRC1, COL26A1, GIGYF1, CEP350, TBCEL, BBS2, FUOM, SHC1, SPIN1, ID3,
MSX1, ZNF496, ELANE, HSPBAP1, CLASP1, OPLAH, RMND5A, FAM234A, CDR2L, NUMBL, RRBP1, CAMSAP1, BOD1, MPO, PASK, ESPNL, FBLN1, PRKACG, HABP4, ARHGAP12, ZNF597, NLGN4X, RBMS1, MAP4K4, GTF2A2,
KDM5C, SHANK3, TSC22D1, RGS12, MARF1, OTX1, BMP4, VGLL4, GPSM1, MAP3K2, ZNF480, EXPH5, TASOR2, ZFP37, ARL15, OGFOD1, ORMDL1, MYH8, PIK3R2, OGA, ARHGAP31, DCUN1D3, MYH10, IWS1, EFHB,
SH3PXD2A, SARM1, CPN1, LPIN3, PAGE2B, RBP1, PROSER1, GSDME, ZNF701, WAC, RABEP2, MEX3D, CEP85, EDRF1, OTUD7A, DNAH6, FLAD1, DVL3, XPO1, MPG, CCDC88A, PIMREG, ZC4H2, FKBP7, PCDHGC3,
EEF1AKMT2, DYNLT1, CRYBB1, ANP32E, SOX4, CHFR, LRP1B, PLEKHJ1, HPS3, MEX3A, CASP7, DNA2, KDM5B, ARL4A, CENPF, HDAC5, FSTL1, SEPTIN3, NAT9, EIF4EBP2, ZNF669, DENND10, USP7, ZNF142, CDKN1C,
PHYH, SALL4, SMAD9, MSI1, HOXB13, TUBB1, FARP1, GJC1, DCAF4, SELENOW, TSPYL2, CHTF8, S100A11, HPS6, TTC38, ANKRD30A, MARCKS, POFUT4, UBE2E3, MTMR6, HDLBP, DCAF11, PAX2, ZRANB3, SFXN5,
TDRD3, RETN, ELK1, PCDHGB7, TUBA3C, EPB41L2, UBL7, SP7, SUSD5, FBXO21, FHIP2A, SORBS3, PCBP4, ENAH, CRTC2, RNF20, RBKS, ADGRA3, TRUB1, PLEKHG4, SDF2, ZNF430, SRRT, DYNLT2B, RNASEH1,
BRSK1, TUB, COL4A2, CEP112, SLC25A33, TNRC6A, ZNF670, ZNF777, STUB1, LGALSL, THUMPD2, GPRIN1, SPATA33, KLF13, SOS2, FES, DYRK1B, SPICE1, SACS, KIF7, STARD4, CDK19, UBR3, TENT4A, ZFAND5,
SMAD1, NDRG2, ZFYVE27, CBX2, TUBAL3, PIK3CA, CDK2AP1, LUC7L, PON2, RGS18, RPS6KC1, DGKQ, CTNND2, TBPL1, RCN2, PIP, ELK3, HOMER2, NFIA, BBX, AS3MT, CDIN1, CNOT11, CEP97, EXOC6B,
NAPG, CAMK4, TANC1, CCP110, INA, CAMSAP2, ITIH4, ATN1, LDB3, CYP3A7, MAD2L2, IFT52, PLCG1, RILPL1, MTMR9, BCL9, SRGAP2, DCAF8L2, AMZ2, C1orf198, WNK3, MIIP, GLUL, LGALS8, TP53BP2,
TCHP, UNKL, NXN, TRNT1, CASTOR2, FAM9C, BMPR1A, EFEMP2, TPST2, NCOA1, MGST2, TMEM9, ZNF627, LMBR1, GTF2A1, TRIP12, PUM1, TRIM68, MTR, PPFIBP2, CAMK1D, EPOP, MAPK8, MARCHF7, AMMECR1L,
KYAT3, ZC3H12A, SRP9, RTF1, R3HDM1, PPP2R3B, CNDP2, PEX5, SYNGR3, PKP4, HDAC4, ATP11C, KIF5B, TLE5, SORBS1, CRMP1, TULP3, TPM2, GGA2, KBTBD6, KDM3A, FBXL2, PFKFB3, CEP68, PLEKHO1,
OTUD1, COL1A2, FAM204A, MTMR2, WWC3, TGFB1I1, CEP55, DECR2, MID1, SEMA4C, ANKRD17, NCK2, PKIG, MAD2L1BP, SGK3, LATS1, NTAN1, VWA3B, FAM53B, PAFAH1B2, TNFRSF19, MACROH2A2, CERS1, PPP2R2D, IGSF3,
RUNX1T1, CACNA1C, SLF2, SUFU, TECPR1, REST, SIX4, KCTD15, CCDC102A, LANCL1, ZFP36L1, H1-6, RNF146, NHLRC2, MSANTD2, FBXL15, ELAC1, LLGL1, PLPPR3, NEK2, SNRNP35, UBP1, TBX2, ELF2, FAS,
ACSL4, DDHD1, ZKSCAN3, MT1X, CD34, TAGLN, ZFP90, OLFM2, TUBB4A, TFAP2B, GON4L, RNF40, CCDC8, SH3BGR, KATNBL1, CEP78, HDGFL3, TENT2, AIDA, DOCK1, PUM2, PTMS, FNBP1L, AMOTL1, FMNL3,
ODF2L, TWSG1, SHARPIN, PPP3CA, PHETA1, RNF2, MORC2, ADA2, ASAP2, NFIB, TP53I3, ZNF608, SLC39A10, E2F3, SMUG1, CTBP2, IDE, MGARP, FAM117B, RNF157, CARM1, COX15, HDAC8, COPS7B, DPYSL4,
COL4A1, PLBD1, ZNF711, ZNF771, CTNNBIP1, RFWD3, CNIH1, OGT, TMEM26, ETV5, TMEM35A, AAK1, WASF3, HOMER3, POGK, MEX3C, SEMA4A, FLYWCH2, HEMGN, COLEC10, NRBP1, CD276, CREBBP, GPN2, SPAST,
INPP4A, USP37, PPP2R1A, VLDLR, CCDC85C, RNF138, ERO1B, TTYH3, IFITM3, SOS1, TMEM41B, DMWD, DZIP3, ARNT, SOX5, NPRL2, RNF31, MAML3, PLCD1, DDAH2, FAM171B, UBA1
